Organism: Drosophila melanogaster
Source: Gene Ontology annotations
Aspect: biological process
Evidence codes: IMP mutant phenotype; ISS sequence or structural similarity

Genes annotated directly (6):
- CG13850 (uncharacterized protein): involved in, IMP PMID:36180430
- CG2124 (uncharacterized protein): involved in, ISS
- mldr (mulder): involved in, IMP PMID:34199774
- RNaseZ (Ribonuclease Z): involved in, IMP PMID:26553808; IMP PMID:34199774
- rswl (roswell): involved in, IMP PMID:34199774
- scu (scully): involved in, IMP PMID:34199774

GO term: mitochondrial polycistronic RNA processing
The conversion of polycistronic RNA transcribed from a mitochondrial genome into mono- or bi-cistronic RNAs.
Identifier: GO:0140040
Parent terms: is a mitochondrial RNA processing
